Set: STLK3
Species: Homo sapiens
Database: Harmonizome dataset Kinase Library Serine Threonine Kinome Atlas
Description: serine threonine kinase 39. This gene encodes a serine/threonine kinase that is thought to function in the cellular stress response pathway. The kinase is activated in response to hypotonic stress, leading to phosphorylation of several cation-chloride-coupled cotransporters. The catalytically active kinase specifically activates the p38 MAP kinase pathway, and its interaction with p38 decreases upon cellular stress, suggesting that this kinase may serve as an intermediate in the response to cellular stress. [provided by RefSeq, Jul 2008] (NCBI Entrez Gene Database, 27347)
Set type: kinase
Association: substrate-kinase associations from high-thorughput phosphoproteomics data
Measurement: protein phosphorylation by PSPA

Genes (100):
- RAB3A (RAB3A, member RAS oncogene family)
- SELPLG (selectin P ligand)
- AIP (AHR interacting HSP90 co-chaperone)
- CEP104 (centrosomal protein 104)
- MICAL1 (microtubule associated monooxygenase, calponin and LIM domain containing 1)
- PPP2R5D (protein phosphatase 2 regulatory subunit B'delta)
- PPP2R5C (protein phosphatase 2 regulatory subunit B'gamma)
- PTPRF (protein tyrosine phosphatase receptor type F)
- PTPRD (protein tyrosine phosphatase receptor type D)
- PTPRK (protein tyrosine phosphatase receptor type K)
- VIM (vimentin)
- GLCCI1 (glucocorticoid induced 1)
- TENT5D (terminal nucleotidyltransferase 5D)
- MUC1 (mucin 1, cell surface associated)
- ARHGAP32 (Rho GTPase activating protein 32)
- TTN (titin)
- LRCH1 (leucine rich repeats and calponin homology domain containing 1)
- ATXN3 (ataxin 3)
- MICALL2 (MICAL like 2)
- TNKS (tankyrase)
- HUWE1 (HECT, UBA and WWE domain containing E3 ubiquitin protein ligase 1)
- PKP3 (plakophilin 3)
- PKP2 (plakophilin 2)
- DCBLD2 (discoidin, CUB and LCCL domain containing 2)
- AGL (amylo-alpha-1,6-glucosidase and 4-alpha-glucanotransferase)
- CD40 (CD40 molecule)
- IQGAP1 (IQ motif containing GTPase activating protein 1)
- STRN3 (striatin 3)
- RAB30 (RAB30, member RAS oncogene family)
- RAB3D (RAB3D, member RAS oncogene family)
- RAB3C (RAB3C, member RAS oncogene family)
- RAB3B (RAB3B, member RAS oncogene family)
- ATG5 (autophagy related 5)
- APLP2 (amyloid beta precursor like protein 2)
- ARVCF (ARVCF delta catenin family member)
- STAT2 (signal transducer and activator of transcription 2)
- RAI14 (retinoic acid induced 14)
- RRBP1 (ribosome binding protein 1)
- DNMBP (dynamin binding protein)
- PAK6 (p21 (RAC1) activated kinase 6)
- WASHC2C (WASH complex subunit 2C)
- WASHC2A (WASH complex subunit 2A)
- FCGR2A (Fc gamma receptor IIa)
- RPS6KC1 (ribosomal protein S6 kinase C1)
- PLEKHA5 (pleckstrin homology domain containing A5)
- PLEKHA7 (pleckstrin homology domain containing A7)
- HNRNPA2B1 (heterogeneous nuclear ribonucleoprotein A2/B1)
- SLC12A1 (solute carrier family 12 member 1)
- SLC12A2 (solute carrier family 12 member 2)
- SUCLG1 (succinate-CoA ligase GDP/ADP-forming subunit alpha)
- SORBS3 (sorbin and SH3 domain containing 3)
- NANOG (Nanog homeobox)
- NEDD1 (NEDD1 gamma-tubulin ring complex targeting factor)
- CBX3 (chromobox 3)
- NIPBL (NIPBL cohesin loading factor)
- AFAP1L1 (actin filament associated protein 1 like 1)
- CD99L2 (CD99 molecule like 2)
- CAMK2G (calcium/calmodulin dependent protein kinase II gamma)
- SPIRE1 (spire type actin nucleation factor 1)
- HDAC4 (histone deacetylase 4)
- HDAC7 (histone deacetylase 7)
- RICTOR (RPTOR independent companion of MTOR complex 2)
- COPS5 (COP9 signalosome subunit 5)
- MYCBP2 (MYC binding protein 2)
- RASA1 (RAS p21 protein activator 1)
- RASA3 (RAS p21 protein activator 3)
- ACTN2 (actinin alpha 2)
- ABLIM1 (actin binding LIM protein 1)
- GDI2 (GDP dissociation inhibitor 2)
- RIF1 (replication timing regulatory factor 1)
- RHBDD1 (rhomboid domain containing 1)
- SLC4A1 (solute carrier family 4 member 1 (Diego blood group))
- MAP3K20 (mitogen-activated protein kinase kinase kinase 20)
- HNRNPR (heterogeneous nuclear ribonucleoprotein R)
- SYNM (synemin)
- ZC3H13 (zinc finger CCCH-type containing 13)
- CDK16 (cyclin dependent kinase 16)
- CDK17 (cyclin dependent kinase 17)
- NEB (nebulin)
- HYCC2 (hyccin PI4KA lipid kinase complex subunit 2)
- TNS1 (tensin 1)
- PLPP1 (phospholipid phosphatase 1)
- BUB1B (BUB1 mitotic checkpoint serine/threonine kinase B)
- SENP3 (SUMO specific peptidase 3)
- EPS8 (EGFR pathway substrate 8, signaling adaptor)
- CRIM1 (cysteine rich transmembrane BMP regulator 1)
- ARHGEF26 (Rho guanine nucleotide exchange factor 26)
- SGCA (sarcoglycan alpha)
- PPIP5K2 (diphosphoinositol pentakisphosphate kinase 2)
- PNP (purine nucleoside phosphorylase)
- APP (amyloid beta precursor protein)
- CDR2L (cerebellar degeneration related protein 2 like)
- CLK1 (CDC like kinase 1)
- CLK4 (CDC like kinase 4)
- MYG1 (MYG1 exonuclease)
- ANXA2 (annexin A2)
- MAP3K21 (mitogen-activated protein kinase kinase kinase 21)
- MAP4K3 (mitogen-activated protein kinase kinase kinase kinase 3)
- MAP4K2 (mitogen-activated protein kinase kinase kinase kinase 2)
- SLC20A2 (solute carrier family 20 member 2)
